Set: LINC02575
Species: Homo sapiens
Database: Enrichr library lncHUB lncRNA Co-Expression
Set type: genes whose expression correlates most with the named gene across public RNA-seq samples
Resource: https://amp.pharm.mssm.edu/lnchub/

Genes (100):
PAQR9, ZBTB8B, TRIM71, ABCG5, AGXT, NR6A1, ITIH3, TICRR, SLC22A25, ZNF492, ITIH1, CPN2, C8B, APOB, VRTN, CHEK2, TF, ARG1, CPB2, RBM46, DDX4, CCDC144NL, GLYCTK, ELOVL6, MAT1A,
TEX47, F13B, FETUB, IGF2BP1, TPTE, SERPINA10, ERCC6L, ESPL1, SARDH, ZNF318, F7, F2, TFR2, F12, APOH, PIPOX, OR8B8, DCAF4L2, RTP3, APOC3, GIP, GBP7, WDCP, SPAG5, H2BC14,
THOC5, RNF17, SERPIND1, USP28, SPMIP9, SLC38A3, CHST13, TIMELESS, SERPINC1, CBX2, AHSG, SLC2A2, GC, SLC38A4, CHRNA6, ITIH4, LRRC3, BUB1, PROC, TSPEAR, VTN, TTC31, HORMAD2, TET1, CFHR2,
MIS18A, MYBL2, MST1, PIF1, XYLB, UPB1, ZNF716, SERPINA4, HIC2, ALB, ZBTB39, CDC25A, GTSF1, SLC22A7, KNL1, ABCG8, PRPSAP1, MLXIPL, SALL4, HJURP, INHBC, ARID3B, SLC25A13, PNPLA3, OR8B4
